Organism: Danio rerio
Source: Alliance of Genome Resources disease annotations
Evidence codes: IEA electronic annotation

Associated genes (1):
- cyb5a (cytochrome b5 type A (microsomal)): implicated via orthology, IEA based on CYB5A (Hsa)

Disease: methemoglobinemia and ambiguous genitalia
A disorder of sexual development characterized by severely reduced 17,20-lyase activity of CYP17A1, sex steroid deficiency with no deficiency in glucocorticoid and mineralocorticoid reserves, absent or disturbed pubertal development, and mild to severe methemoglobinemia that has material basis in homozygous or compound heterozygous mutation in the CYB5A gene on chromosome 18q22.3.
Identifier: DOID:0112316
Synonyms: CYB5A-related condition; METAG; methemoglobinemia due to deficiency of cytochrome B5; methemoglobinemia type IV; pure isolated 17,20-lyase deficiency
Parent terms: is a autosomal recessive disease; is a methemoglobinemia; is a disorder of sexual development
